Phenotype: decreased circulating citrulline level
Species: Mus musculus
Database: Mouse Genome Informatics, Mammalian Phenotype annotations of single-gene genotypes
Description: reduction in the amount per unit of blood of citrulline
Identifier: MP:0020837
Parent terms: is a decreased circulating amino acid level; is a abnormal circulating citrulline level

Genes whose perturbation gives this phenotype (3):
- Oat (ornithine aminotransferase): Oat<tm1Dva>/Oat<tm1Dva> PMID:7550347
- Otc (ornithine transcarbamylase): Otc<spf>/Y PMID:8750014
- Nags (N-acetylglutamate synthase): Nags<tm1(KOMP)Vlcg>/Nags<tm1(KOMP)Vlcg> PMID:22503289
